# GO0045662 negative regulation of myoblast differentiation

Organism: Rattus norvegicus
Source: miEAA, miRWalk GO mature

microRNAs (1):
rno-miR-34a-5p
